Organism: Homo sapiens
Source: Harmonizome dataset DisGeNET Gene-Disease Associations
Set type: disease
Association: gene-disease associations curated from genetic association studies
Measurement: genetic association by data aggregation from genome-wide association and other genetic association studies

Genes (28):
BANF1, CPT2, CRP, CYP1A1, DLST, EHMT1, FH, GCG, KIF1B, KMT2B, LMNA, MAX, MDH2, MYPN, PEX5, RET, SDHA, SDHAF2, SDHB, SDHC, SDHD, SLC25A11, TMEM127, TMEM94, TPM2,
TPM3, VHL, ZMPSTE24

Gene set: Sinus Tachycardia
Inappropriate sinus tachycardia is a nonparoxysmal tachyarrhythmia characterized by an increased resting heart rate (HR) and/or an exaggerated HR response to minimal exertion or a change in body posture. HR is constantly above the physiological range with no appropriate relation to metabolic or physiological demands. (Human Phenotype Ontology, HP_0011703)
Link: https://www.disgenet.org/browser/0/1/0/C0039239
